# podocyte cell migration

Organism: Gallus gallus
Source: Gene Ontology annotations
Aspect: biological process
Evidence codes: IEA electronic annotation

The orderly movement of a podocyte from one site to another, often during the development of a multicellular organism or multicellular structure. A podocyte is a specialized kidney epithelial cell.

Genes annotated directly (3):
- TESK1 (testis associated actin remodelling kinase 1): involved in, IEA
- KANK1 (KN motif and ankyrin repeat domains 1): involved in, IEA
- ANLN (anillin actin binding protein): involved in, IEA

Identifier: GO:0090521
Synonyms: glomerular visceral epithelial cell migration
Parent terms: is a epithelial cell migration
